Organism: Canis lupus familiaris
Source: Gene Ontology annotations
Aspect: cellular component
Evidence codes: IBA biological aspect of ancestor; IEA electronic annotation

Genes annotated directly (1):
- CHRNA7: is active in, IBA; IEA

Genes annotated directly: is active in, IEA (7):
- CHRM1
- CHRNA5
- DLGAP3 (DLG associated protein 3)
- DLGAP4 (DLG associated protein 4)
- GPR151 (G protein-coupled receptor 151)
- NEFL (neurofilament light chain)
- PLD1 (phospholipase D1)

GO term: cholinergic synapse
A synapse that uses acetylcholine as a neurotransmitter.
Identifier: GO:0098981
Parent terms: is a synapse
